Disease: hereditary sensory and autonomic neuropathy type 1A
Species: Danio rerio
Database: Alliance of Genome Resources disease annotations
Description: A hereditary sensory and autonomic neuropathy type 1 characterized by onset of sensorimotor axonal neuropathy in the first or second decades of life that has material basis in heterozygous mutation in the SPTLC1 gene on chromosome 9q22.
Identifier: DOID:0070152
Synonyms: hereditary sensory and autonomic neuropathy, type IA; hereditary sensory and autonomic neuropathy type IA, severe; hereditary sensory and autonomic neuropathy type I, severe; hereditary sensory neuropathy type 1A; hereditary sensory neuropathy type IA; hereditary sensory radicular neuropathy, autosomal dominant, type 1A
Parent terms: is a hereditary sensory and autonomic neuropathy type 1
Evidence codes: IEA electronic annotation

Associated genes (1):
- sptlc1 (serine palmitoyltransferase, long chain base subunit 1): implicated via orthology, IEA based on LCB1 (Sce), SPTLC1 (Hsa), Spt-I (Dme)
